microRNA set: ZNF518A
Species: Homo sapiens
Database: miEAA, miRTarBase mature

microRNAs (1):
hsa-miR-335-5p
